anterior notal wing process
Drosophila melanogaster, Alliance of Genome Resources curated wild-type expression

Anteriorly located process of the scutum that extends to into the wing hinge where it articulates with the 1st axillary sclerite. It bares a cluster of 3 campaniform sensilla.

Identifier: FBbt:00004585
Synonyms: ANWP
Parent terms: is a notal wing process

Genes expressed here (1):
- Psn (Presenilin): (third instar larval stage, immunohistochemistry) PMID:19519249
